Toll Like Receptor 10 (TLR10) Cascade
Homo sapiens, Harmonizome dataset Reactome Pathways 2024

Link: https://reactome.org/PathwayBrowser/#/R-HSA-168142
Set type: pathway
Association: protein-pathway associations from curated pathways
Measurement: association by literature curation

Genes (96):
- AGER (advanced glycosylation end-product specific receptor)
- ALPK1 (alpha kinase 1)
- APP (amyloid beta precursor protein)
- ATF1 (activating transcription factor 1)
- ATF2 (activating transcription factor 2)
- BTRC (beta-transducin repeat containing E3 ubiquitin protein ligase)
- CASP8 (caspase 8)
- CHUK (component of inhibitor of nuclear factor kappa B kinase complex)
- CREB1 (cAMP responsive element binding protein 1)
- CUL1 (cullin 1)
- DUSP3 (dual specificity phosphatase 3)
- DUSP4 (dual specificity phosphatase 4)
- DUSP6 (dual specificity phosphatase 6)
- DUSP7 (dual specificity phosphatase 7)
- ECSIT (ECSIT signaling integrator)
- ELK1 (ETS transcription factor ELK1)
- FBXW11 (F-box and WD repeat domain containing 11)
- FOS (Fos proto-oncogene, AP-1 transcription factor subunit)
- HMGB1 (high mobility group box 1)
- IKBIP (IKBKB interacting protein)
- IKBKB (inhibitor of nuclear factor kappa B kinase subunit beta)
- IKBKG (inhibitor of nuclear factor kappa B kinase regulatory subunit gamma)
- IRAK1 (interleukin 1 receptor associated kinase 1)
- IRAK2 (interleukin 1 receptor associated kinase 2)
- IRAK4 (interleukin 1 receptor associated kinase 4)
- JUN (Jun proto-oncogene, AP-1 transcription factor subunit)
- LRRC14 (leucine rich repeat containing 14)
- MAP2K1 (mitogen-activated protein kinase kinase 1)
- MAP2K3 (mitogen-activated protein kinase kinase 3)
- MAP2K4 (mitogen-activated protein kinase kinase 4)
- MAP2K6 (mitogen-activated protein kinase kinase 6)
- MAP2K7 (mitogen-activated protein kinase kinase 7)
- MAP3K1 (mitogen-activated protein kinase kinase kinase 1)
- MAP3K7 (mitogen-activated protein kinase kinase kinase 7)
- MAP3K8 (mitogen-activated protein kinase kinase kinase 8)
- MAPK1 (mitogen-activated protein kinase 1)
- MAPK10 (mitogen-activated protein kinase 10)
- MAPK11 (mitogen-activated protein kinase 11)
- MAPK14 (mitogen-activated protein kinase 14)
- MAPK3 (mitogen-activated protein kinase 3)
- MAPK7 (mitogen-activated protein kinase 7)
- MAPK8 (mitogen-activated protein kinase 8)
- MAPK9 (mitogen-activated protein kinase 9)
- MAPKAPK2 (MAPK activated protein kinase 2)
- MAPKAPK3 (MAPK activated protein kinase 3)
- MEF2A (myocyte enhancer factor 2A)
- MEF2C (myocyte enhancer factor 2C)
- MYD88 (MYD88 innate immune signal transduction adaptor)
- N4BP1 (NEDD4 binding protein 1)
- NFKB1 (nuclear factor kappa B subunit 1)
- NFKB2 (nuclear factor kappa B subunit 2)
- NFKBIA (NFKB inhibitor alpha)
- NFKBIB (NFKB inhibitor beta)
- NKIRAS1 (NFKB inhibitor interacting Ras like 1)
- NKIRAS2 (NFKB inhibitor interacting Ras like 2)
- NLRC5 (NLR family CARD domain containing 5)
- NLRX1 (NLR family member X1)
- NOD1 (nucleotide binding oligomerization domain containing 1)
- NOD2 (nucleotide binding oligomerization domain containing 2)
- PELI1 (pellino E3 ubiquitin protein ligase 1)
- PELI2 (pellino E3 ubiquitin protein ligase family member 2)
- PELI3 (pellino E3 ubiquitin protein ligase family member 3)
- PPP2CA (protein phosphatase 2 catalytic subunit alpha)
- PPP2CB (protein phosphatase 2 catalytic subunit beta)
- PPP2R1A (protein phosphatase 2 scaffold subunit Aalpha)
- PPP2R1B (protein phosphatase 2 scaffold subunit Abeta)
- PPP2R5D (protein phosphatase 2 regulatory subunit B'delta)
- RELA (RELA proto-oncogene, NF-kB subunit)
- RIPK2 (receptor interacting serine/threonine kinase 2)
- RPS27A (ribosomal protein S27a)
- RPS6KA1 (ribosomal protein S6 kinase A1)
- RPS6KA2 (ribosomal protein S6 kinase A2)
- RPS6KA3 (ribosomal protein S6 kinase A3)
- RPS6KA5 (ribosomal protein S6 kinase A5)
- S100A12 (S100 calcium binding protein A12)
- S100B (S100 calcium binding protein B)
- SAA1 (serum amyloid A1)
- SKP1 (S-phase kinase associated protein 1)
- TAB1 (TGF-beta activated kinase 1 (MAP3K7) binding protein 1)
- TAB2 (TGF-beta activated kinase 1 (MAP3K7) binding protein 2)
- TAB3 (TGF-beta activated kinase 1 (MAP3K7) binding protein 3)
- TIFA (TRAF interacting protein with forkhead associated domain)
- TLR10 (toll like receptor 10)
- TLR5 (toll like receptor 5)
- TNIP2 (TNFAIP3 interacting protein 2)
- TP53 (tumor protein p53)
- TRAF2 (TNF receptor associated factor 2)
- TRAF6 (TNF receptor associated factor 6)
- UBA52 (ubiquitin A-52 residue ribosomal protein fusion product 1)
- UBB (ubiquitin B)
- UBC (ubiquitin C)
- UBE2N (ubiquitin conjugating enzyme E2 N)
- UBE2V1 (ubiquitin conjugating enzyme E2 V1)
- USP14 (ubiquitin specific peptidase 14)
- USP18 (ubiquitin specific peptidase 18)
- VRK3 (VRK serine/threonine kinase 3)
